wc1
Homo sapiens, Enrichr library Jensen TISSUES

Set type: genes or proteins expressed in a tissue or cell type
Resource: http://tissues.jensenlab.org/

Genes (20):
ASCC3, CHD1, COG1, CTDSPL, DHX16, IL12B, KAT2A, LINC-PINT, MTREX, PAFAH1B1, PER1, PLRG1, RPS4X, TAF1, TUBA1A, ZNF436, ZNF44, ZNF501, ZNF569, ZNF763
